# RET (ret proto-oncogene)

Organism: Homo sapiens
Source: KEA3, STRING library
Content: functional partners from STRING

Associated proteins (1458):
A1BG-AS1 ABCB1 ABCG2 ABL1 ABL2 ACE ACHE ACTB ACTG1 ACVR1B ACVR2A ACVR2B ADAM17 ADAR ADGRA2 ADGRA3 ADGRL3 ADIPOQ ADSL AFAP1 AFAP1L1 AFAP1L2 AFF3 AFP AGRN
AGT AGTR2 AGXT AHNAK AHR AICDA AIP AIPL1 AKAP1 AKAP10 AKAP5 AKAP6 AKAP9 AKT1 AKT2 AKT3 ALB ALDH1A2 ALK ALPL ALPP ANGPT1 ANGPT2 ANOS1 ANXA5
AOC1 AP2S1 AP3D1 APC APC2 APLP1 APLP2 APOA1 APP APPL1 AR ARAF AREG ARHGEF4 ARID1A ARNT ARSB ARTN ASCL1 ATM ATOH1 ATP12A ATP4A ATRX AURKA
AXIN1 AXIN2 AXL B3GALNT1 BACE1 BAG3 BAIAP2L1 BANK1 BBOX1 BBS1 BBS2 BCAR1 BCAS3 BCAS4 BCL2L1 BCL2L11 BCL6 BCL6B BCR BDNF BMP1 BMP2 BMP4 BMP6 BMP7
BMPR1A BOC BRAF BRCA1 BRCA2 BRD4 BRK1 BRSK1 BRSK2 BTK BUB1 BUB1B BUB3 C1QBP C7orf57 CA12 CA7 CA9 CABP5 CACNA1B CACNA1D CADM3 CADM4 CALB1 CALB2
CALCA CAPN1 CARD9 CASP3 CASP8 CASP9 CASR CBFA2T3 CBL CBLB CBLC CBX1 CBX3 CBX5 CCDC6 CCK CCL2 CCNA1 CCNA2 CCNB1 CCND1 CCND2 CCND3 CCNE1 CCNE2
CCNH CD101 CD109 CD22 CD24 CD274 CD28 CD2AP CD34 CD4 CD44 CD5 CD59 CD74 CD8A CDC25A CDC25B CDC25C CDC42 CDC42BPB CDC73 CDH1 CDH13 CDH17 CDH2
CDH4 CDH6 CDK4 CDKN1A CDKN1B CDKN1C CDKN2A CDKN2B CDKN2C CDKN2D CDKN3 CDNF CDX2 CEACAM5 CEBPA CENPV CEP290 CEP43 CETN1 CFH CFLAR CFP CFTR CHAT CHD1L
CHD3 CHD4 CHD5 CHD6 CHD7 CHD8 CHD9 CHGA CHKA CHL1 CHRM1 CHRM3 CHST14 CISH CITED1 CITED2 CKAP2 CLASRP CLDN1 CLDN10 CLEC11A CLEC2L CLIP1 CLTC CLVS2
CNBP CNTF CNTFR CNTN1 CNTN2 CNTN3 CNTN4 CNTN5 CNTN6 COL11A1 COL11A2 COL18A1 COL1A1 COL22A1 COL2A1 COL3A1 COL4A1 COL4A2 COL4A4 COL4A5 COL4A6 COL5A1 COL5A2 COL7A1 COPS5
COX8A CPAMD8 CRB1 CRB2 CREB1 CREB3 CREBBP CRH CRK CRKL CRYBA1 CSF1 CSF1R CSF2 CSF3 CSK CSMD1 CSMD2 CSMD3 CSNK2A1 CSNK2A2 CSNK2B CTAG1A CTAG1B CTLA4
CTNNA1 CTNNB1 CTNND1 CTSK CTSL CTTN CUL1 CUL2 CUL3 CUX1 CX3CL1 CX3CR1 CXCL12 CXCL13 CXCL8 CXCR4 CYCS CYGB CYP19A1 CYP26A1 CYP3A4 CYP3A5 DAB2IP DACH1 DAD1
DAZL DBH DCBLD2 DCC DCT DCTN1 DCTN2 DCTN5 DCUN1D1 DCXR DDC DDIT3 DDR1 DDR2 DDX4 DHH DHRS9 DIAPH1 DICER1 DKK1 DLL1 DLL4 DMRT1 DND1 DNER
DNM1 DOCK1 DOCK11 DOCK2 DOCK3 DOCK4 DOCK5 DOK1 DOK2 DOK3 DOK4 DOK5 DOK6 DPF2 DPP7 DRD1 DRD2 DSCAM DSTYK DUSP26 DUSP6 DUSP7 DVL1 DVL2 DVL3
DYRK1A E2F1 E2F2 E2F3 ECD ECE1 ECT2 ECT2L EDN1 EDN2 EDN3 EDNRA EDNRB EEA1 EFNA1 EFNA4 EFNA5 EFNB2 EFNB3 EGF EGFLAM EGFR EGLN1 EGLN2 EGLN3
EGR1 EGR2 EIF1AX EIF2AK3 EIF4EBP1 EIF5B ELAVL3 ELMO1 ELOA ELOB ELOC EML1 EML4 EMX2 EN1 EN2 ENO2 ENTHD1 EOMES EP300 EPAS1 EPCAM EPHA1 EPHA2 EPHA3
EPHA4 EPHA5 EPHA7 EPHA8 EPHB1 EPHB2 EPHB4 EPHB6 EPN1 EPN2 EPN3 EPO ERBB2 ERBB3 ERBB4 ERC1 ERCC1 ERCC2 ERF ESR1 ETS1 ETV1 ETV4 ETV5 ETV6
EWSR1 EXT1 EXT2 EXTL1 EXTL2 EXTL3 EYA1 EYA2 EYA3 EYS EZH2 EZR F10 F2 F8 FADD FAM222A FANCA FANCD2 FASLG FAT1 FAU FBN1 FBXW7 FER
FGF1 FGF10 FGF11 FGF12 FGF13 FGF14 FGF16 FGF17 FGF18 FGF19 FGF2 FGF20 FGF21 FGF22 FGF23 FGF3 FGF4 FGF5 FGF6 FGF7 FGF8 FGF9 FGFR1 FGFR2 FGFR3
FGFRL1 FH FHIT FHL2 FIP1L1 FKBP1A FKBP2 FKBP4 FLCN FLNA FLRT2 FLRT3 FLT1 FLT3 FLT4 FMN1 FMR1 FN1 FOLH1 FOS FOSL1 FOXA1 FOXA2 FOXB1 FOXC1
FOXC2 FOXD1 FOXD3 FOXE1 FOXG1 FOXL2 FOXO1 FOXO3 FOXO4 FOXP4 FRAS1 FREM1 FREM2 FRK FRS2 FRS3 FTH1 FUS FYN FZD4 FZD7 FZD8 FZD9 GAB1 GAB2
GABARAP GABARAPL1 GABARAPL2 GABRA1 GABRB1 GABRG1 GALK1 GALNS GALR2 GAP43 GAPDH GAS1 GAS6 GAST GATA3 GCG GCM1 GCM2 GDF11 GDF15 GDNF GFAP GFI1 GFI1B GFRA1
GFRA2 GFRA3 GFRA4 GFRAL GGA2 GGT1 GGT2P GGTLC3 GJB1 GLI1 GLI3 GLIS2 GNA11 GNAI2 GNAQ GNAS GNB3 GNRH1 GOLGA5 GOLGB1 GOPC GOT1 GOT2 GPC3 GPR143
GPT GRAP GRAP2 GRAPL GRB10 GRB14 GRB2 GRB7 GREB1 GREM1 GRID1 GRIK3 GSK3B GTF2B GZF1 GZMM H2AX H3-7 HAPLN2 HCK HDAC1 HDAC2 HDDC2 HGF HHLA1
HIC1 HIF1A HIF1AN HIVEP2 HMCN1 HMCN2 HMGA2 HMOX1 HMOX2 HNF4A HNRNPA3 HNRNPF HOOK3 HOXA5 HOXA6 HOXA7 HOXB5 HOXB7 HOXC9 HOXD13 HPRT1 HRAS HSP90AA1 HSP90AB1 HSPA5
HSPG2 ICAM1 ICE2 ID4 IDH1 IDH2 IGDCC3 IGF1 IGF1R IGF2 IGFBP7 IGFBPL1 IGSF3 IGSF8 IHH IKBKG IL10 IL2 IL3 IL6 INPP5B INS INSR IPMK IQGAP1
IRS1 IRS2 IRX2 IRX4 ISG15 ISL1 ISLR ISLR2 ITCH ITGA6 ITGA8 ITGAM ITGB1 ITGB2 ITGB3 ITGB6 ITGB7 ITK ITLN1 ITLN2 ITPKA ITPKB ITPKC JAG1 JAG2
JAK1 JAK2 JAK3 JUN JUND KAZALD1 KCNH2 KDELR2 KDR KEAP1 KIAA1217 KIAA1549 KIF1B KIF26A KIF3A KIF5B KIFBP KIT KITLG KL KLB KLC1 KLK3 KMT2B KMT2C
KMT2D KNG1 KRAS KRT19 KRT5 KRT7 KRT8 KRTAP5-9 KSR2 L1CAM LATS1 LBX1 LCK LCT LCTL LDLR LEF1 LEPR LGALS1 LGALS3 LGALS4 LGR5 LGR6 LHX1 LHX3
LIF LIFR LIG3 LIM2 LINGO1 LMNA LOX LRFN2 LRFN5 LRIG1 LRIG2 LRIG3 LRIT1 LRIT3 LRP1B LRRC10B LRRC18 LRRC4B LRRIQ3 LRRK1 LRRK2 LRRTM1 LRTM2 LTO1 MAD1L1
MAF MAG MAGEA4 MALL MANF MAP1LC3A MAP1LC3B MAP1LC3B2 MAP1LC3C MAP2K1 MAP2K2 MAP2K7 MAP3K11 MAPK1 MAPK10 MAPK11 MAPK14 MAPK3 MAPK7 MAPK8 MAPK9 MATK MAX MAZ MC1R
MCL1 MCRS1 MDH2 MDK MDM2 MECP2 MEN1 MET MGMT MITF MKI67 MLH1 MLLT3 MMP1 MMP11 MMP2 MMP3 MMP9 MOCS3 MPRIP MPZ MRAP MRGPRD MRPL15 MSH2
MSH6 MST1R MT-CYB MTHFR MTOR MTR MUC1 MUSK MUTYH MXRA8 MYC MYCL MYCN MYD88 MYF5 MYH14 MYH7B MYH9 MYOD1 MYOG NAMPT NANOG NANOS2 NANOS3 NAPSA
NCAM1 NCAM2 NCAN NCK1 NCK2 NCOA4 NDST1 NDST2 NDST3 NDST4 NEDD4 NEDD4L NEDD8 NEDD8-MDP1 NEFH NEK6 NEK7 NEO1 NES NEURL1 NEURL1B NEUROG3 NF1 NF2 NFASC
NFATC1 NFATC4 NFKB1 NFKBIA NGF NGFR NID1 NIM1K NIN NKX2-1 NKX2-4 NLRP3 NME1 NME1-NME2 NME2 NODAL NOTCH1 NOTCH2 NOTCH2NLA NOTCH3 NPFF NPFFR1 NPFFR2 NPHS1 NPL
NPM1 NPNT NPPB NPS NPY NR2E1 NR3C2 NR4A2 NR4A3 NR5A1 NR6A1 NRAS NRCAM NRG1 NRG2 NRG3 NRG4 NRP1 NRP2 NRTN NTF3 NTF4 NTN1 NTN3 NTN5
NTNG1 NTNG2 NTRK1 NTRK2 NTRK3 NTS NUCLEOLIN NUDC NUP85 NXF1 OASL OCRL OPN1SW OPN5 OPRD1 OPRK1 OPRL1 OPRM1 OS9 OSBP OSM OSMR OSR1 OXSR1 PALB2
PARK7 PARP1 PAX2 PAX3 PAX5 PAX6 PAX7 PAX8 PBRM1 PCDHGC4 PCLO PCM1 PCNT PCP2 PCSK9 PDCD1 PDCD1LG2 PDE2A PDE6B PDGFA PDGFB PDGFRA PDGFRB PDLIM5 PDLIM7
PDZK1 PECAM1 PGF PGLS PGM3 PGR PHLDB2 PHLPP2 PHOX2A PHOX2B PI3 PICK1 PIEZO2 PIGA PIK3AP1 PIK3CA PIK3CB PIK3CD PIK3CG PIK3R1 PIK3R2 PIK3R3 PINK1 PKDREJ PKLR
PLA2G2A PLAG1 PLAU PLAUR PLCB1 PLCB2 PLCB3 PLCB4 PLCD1 PLCD3 PLCD4 PLCE1 PLCG1 PLCG2 PLCH1 PLCH2 PLCL1 PLCL2 PLCZ1 PLEK PLG PLK1 PLXNA1 PLXNA3 PLXNA4
PLXNB1 PLXNB3 PLXNC1 PLXND1 PMS2 PNMT POLE POLM POMC POTEF POU3F2 POU4F1 POU5F1 PPARG PPM1D PPP1CA PPP1CB PPP2R2B PPP2R2C PPP3CA PPP4C PQBP1 PRAM1 PRCC PRDM10
PRKACA PRKACB PRKACG PRKAR1A PRKAR2A PRKAR2B PRKCA PRKCZ PRKDC PRKN PRL PROK1 PROKR2 PROM1 PSMB9 PSMC3 PSPN PTCH1 PTCH2 PTCRA PTEN PTER PTGFRN PTGS2 PTH
PTK2 PTK2B PTK7 PTN PTPN1 PTPN11 PTPN13 PTPN14 PTPN2 PTPN22 PTPN3 PTPN6 PTPRA PTPRB PTPRC PTPRD PTPRF PTPRG PTPRJ PTPRN PTPRN2 PTPRQ PTPRR PTPRS PTPRT
PTPRU PVALB PXN PYGM RAB5A RAB8A RABEP1 RAC2 RAD17 RAD23A RAD23B RAD51 RAD51C RAF1 RAP1A RAP1GAP RAPGEF1 RAPGEF3 RARA RARB RASA1 RASA2 RASA3 RASAL1 RASAL2
RASGEF1A RASSF1 RB1 RBFOX1 RBFOX3 RBM24 RBPJ RDH5 REEP5 REG1A REL RELA RELCH REM1 REN REP15 RERG REV1 RHEB RHO RHOA RHOC RICTOR RND3 RNF139
RNF213 ROBO1 ROBO2 ROBO3 ROBO4 ROCK1 ROM1 ROR1 ROR2 ROS1 RPL3 RPL3L RPS27A RPS6KB1 RPTOR RRAS2 RSPO3 RTN4R RTN4RL1 RUFY2 RUNX1T1 RUNX2 RYK SALL1 SALL4
SBK3 SCGB1A1 SCN10A SCN1A SCN2A SCN3B SCN5A SCN7A SCN8A SCN9A SCT SDC3 SDC4 SDHA SDHAF1 SDHAF2 SDHB SDHC SDHD SELE SEMA3A SEMA3B SEMA3C SEMA3D SEMA4D
SEMA5A SEMA5B SEMA6A SEMA6C SEMA6D SENP1 SERPINE1 SERPING1 SETD2 SF1 SFTPB SH3TC1 SHANK1 SHANK2 SHC1 SHC2 SHC3 SHC4 SHH SHOC2 SHOX2 SIGLEC1 SIL1 SIN3A SIN3B
SIX1 SIX2 SIX3 SIX5 SKP1 SKP2 SLC16A3 SLC16A4 SLC17A6 SLC17A7 SLC17A8 SLC18A1 SLC18A2 SLC18A3 SLC1A5 SLC1A7 SLC24A5 SLC25A16 SLC26A4 SLC2A1 SLC34A2 SLC3A2 SLC45A3 SLC49A4 SLC4A3
SLC5A5 SLC5A8 SLC6A2 SLC6A3 SLC6A8 SLIT1 SLIT2 SLIT3 SMAD2 SMAD3 SMAD4 SMAD9 SMARCA4 SMARCB1 SMN1 SMN2 SMPDL3A SMUG1 SMURF1 SMURF2 SNAI1 SNAI2 SNCA SOCS2 SOHLH1
SOHLH2 SORT1 SOS1 SOS2 SOX10 SOX17 SOX2 SOX8 SOX9 SP1 SP3 SPECC1L SPON1 SPP1 SPRY1 SPRY2 SPRY3 SPRY4 SRC SRGAP1 SRP19 SRP68 SSB SST SSTR1
SSTR2 SSTR3 SSTR4 SSTR5 STARD8 STAT1 STAT3 STAT5A STAT5B STK11 STK16 STK38L STK39 STMN1 STMN2 STRA8 STRN SUMO1 SUZ12 SYCP3 SYK SYNGAP1 SYP TAC1 TACC3
TAFA4 TAT TBL1X TBL1XR1 TBP TBX1 TBXT TCF12 TCF4 TCF7 TCF7L2 TCOF1 TEC TEK TERT TESMIN TFAP2C TFE3 TFEB TFEC TFF1 TFF3 TFG TFRC TG
TGFA TGFB1 TGFB1I1 TGFB2 TGFBR1 TGFBR2 TH THADA THBS1 THRA THRB THY1 TIMM8A TIMM8B TIMP3 TK1 TLR4 TLX1 TLX2 TLX3 TMEM127 TMEM164 TMEM185A TMEM87B TMPRSS2
TMTC1 TNF TNFRSF1A TNP1 TNS1 TOP1 TOP2A TP53 TPBG TPCN1 TPM2 TPM3 TPO TRAF3 TRAF6 TRAF7 TRIL TRIM17 TRIM24 TRIM27 TRIM28 TRIM33 TRIM62 TRPS1 TRPV1
TSC2 TSHR TTC21A TTC21B TTN TUBG1 TWIST1 TXK TXNL4A TYMS TYR TYRO3 TYRP1 U2AF1 U2AF1L4 UBB UBBP4 UBC UBD UBE2I UBE2K UBE2S UBE3A UBL4A UBL4B
UBL7 UBQLN1 UBQLN2 UBQLN3 UBQLN4 UBQLNL UCHL1 UGDH UIMC1 UNC5A UNC5B UNC5C UPK3A UROD USH2A USHBP1 UTF1 VCAN VCL VDR VEGFA VEGFB VEGFC VEGFD VHL
VHLL VIP VSTM4 VSX2 VWA1 VWA7 WAS WASL WDCP WDFY2 WDR48 WDTC1 WNT1 WNT11 WNT2 WNT3A WNT4 WNT5A WNT9B WRN WT1 WWOX WWP1 WWP2 XPO1
YARS1 YES1 YWHAH YY1 ZBTB16 ZEB2 ZFAND4 ZIC1
